# SPI1 (Spi-1 proto-oncogene)

Organism: Homo sapiens
Source: ChEA3 tissue library, circulatory
Content: genes co-expressed with the factor in samples of this tissue

Co-expressed genes (300):
FCGR3A, MARCHF1, RP11-497H16.7, CR1, TRAV24, CD300E, CSF1R, TRBJ1-4, NCKAP1L, IFNK, AC079753.4, C1QC, DMXL2, IGHV3-11, MTCYBP23, IGHV3-33, IGKV1-16, CYBB, IGHV3-13, MUC3A, DLGAP3, RP3-340H11.2, IGKV2-24, IGLV1-47, IGLV3-25,
IGLL5, MPEG1, ATG12P2, ONECUT1, RGS18, GPRIN3, IGHV2-5, CNOT6L, C5orf58, IGLV2-14, LRRK1, ADGRE2, IGLV2-8, IGLV3-19, FAM169BP, JAK3, HHLA1, KYNU, IGLC1, CCR2, NWD1, AC008810.1, AL135745.1, IGHV3-7, PIK3AP1,
ADAM28, DAPP1, CLEC7A, RP11-437B10.1, IGKV3-15, ATP8B4, CTD-2165H16.3, CLEC4E, AC073333.1, IKZF3, IL10RA, SHANK1, ANKRD36BP2, RP11-231N9.1, IGHV5-51, CNBD1, CCNL2P1, GABRP, AC115115.4, KDM7A, TLR7, TMPRSS4, PARP11, SYK, CIITA,
CD38, RPL23AP23, IGKV1-12, HNRNPA3P15, TLR2, GABRR3, PARP15, NAIP, AC092881.1, IGLC3, DOCK8-AS1, RP11-153M7.3, BLK, ADAM3B, SLC30A2, NPL, IGKC, TLR8, REL, SIGLEC1, AC069513.1, ZEB2, IGHG1, ARL10, RP11-188C12.2,
DLEU1, KLRD1, VMP1, ZAN, IGKV2D-28, SLC17A7, SPACA7, HRG, RPL18P10, ANKEF1, MTND1P11, ZC3H8, PLCE1, CACNA1F, GRK3, GPR34, MYO1F, FMN1, RP11-848G14.5, SLFN13, ACSM2B, KCTD9P1, IGLV3-10, ZNF397, SLC25A21,
MUC2, LCP1, AVPR1A, HELB, CNTN4, TPH1, AE000660.4, IGHV3-30, IGLV7-46, DOCK8, PCDH15, KCNJ13, MUC5AC, TATDN1P1, HAVCR2, SERPINA1, CC2D2B, IGLC2, TRBV3-1, MTND4P14, SLED1, PCSK5, N4BP2L1, IRAG2, HOOK3,
RP11-474L11.5, RNASE6, MS4A14, PARVG, DHFR2, SLC5A12, PEBP1P3, ZNF26, CD84, HNRNPA1P54, AL136097.1, RP11-484L7.2, SLCO2B1, MUC6, MAF, NPAP1P6, ZC3H11D, LILRB3, NEXMIF, SCGB3A2, CCDC88B, SHISA9, CYSLTR1, EPPIN, RP11-667K14.8,
PDE11A, TET2, IGLV1-40, RP11-272L13.4, MUC4, AC009299.4, RP11-182I10.1, FCGR2C, GPR18, IGHV1-2, RP11-393I2.2, AC000095.12, SLC22A8, APOL6, RP11-483E23.2, RIMBP2, CTD-2036J7.1, IGKV2-29, GPR155, CCR1, SNX20, TEX35, GOLGA6L22, FGD2, C1QTNF9,
MC2R, TMEM170B, OR12D1, IGKV1-5, COL28A1, CLIP1, ZBTB25, MTND6P5, RP11-505K1.1, IGKV2D-29, RP13-379L11.3, DSC2, LRRC25, PRR21, CH17-60O17.5, TRPV6, C9orf72, ZNF233, FYB1, CYB5R4, GCSAML, RP11-605P22.1, ARHGAP15, AP3B2, HK3,
DNASE1, PGM5P2, RP11-848G14.2, ATXN3, RP11-163O19.16, B4GALNT2, ADAM6, IGLV4-60, RBMS1P1, OPRM1, RP11-124L9.2, IGHV3-74, SALL1P1, CCDC200, TLR1, C4orf36, IGKV2-28, FAM157A, TRBV2, RIPOR2, IKZF2, SLC35G5, MTATP6P11, ALPK1, IGHG2,
CSTPP1, RP11-677N16.1, RP11-326A13.3, CROCC2, IGHM, CACNA1D, TRAJ44, IGFN1, CES3, USP8, CSF3R, SV2B, TENT2, AL023806.1, MAP3K2, PCDHA4, LILRB1, AC002400.1, RP11-568G11.4, FGL2, BLOC1S6, BMP2K, RP1-168P16.3, LMOD3, RP11-737O24.3,
BCL2, ZNRF2, RP11-386I23.1, LSAMP, GOLGA6D, ZNF439, YIPF4, NHLRC3, PPARA, TTC34, SIGLEC10, IGKV3-20, ACE3P, LDHAL6CP, TPH2, ARHGEF6, ZNF90P1, DELEC1, SPG7, NIBAN3, FCRL5, CALB1, CCDC102B, HCFC2P1, MBNL3
